Organism: Homo sapiens
Source: Harmonizome dataset GO Biological Process Annotations 2015
Set type: biological process

Genes (43):
GATA2, SNCA, FLCN, MUC1, FOXP3, NOC2L, MAPK3, BRD7, CHEK1, WBP2, CAMK1, ATG5, TAF7, ARRB1, IL1B, SET, TGFB1, MYOCD, MECP2, RAPGEF3, SNAI2, ARID5A, ATG7, SPI1, PPARGC1A,
EID1, RPS6KA5, LIF, PAXIP1, CTBP1, RPS6KA4, NOS1, TWIST1, RUVBL2, CTCF, KMT2A, SIRT1, NAP1L2, SIN3A, IWS1, PYGO2, BRCA1, HDAC5

Gene list: regulation of histone acetylation
Any process that modulates the frequency, rate or extent of the addition of an acetyl group to a histone protein. (Gene Ontology, GO_0035065)
Link: http://amigo.geneontology.org/amigo/term/GO:0035065
